Organism: Homo sapiens
Source: singleCellBase
Tissue: Kidney

Markers, PMID 32107344 (2):
- CALB1 (calbindin 1)
- SLC8A1 (solute carrier family 8 member A1)

Cell type: Cnt, Kidney
Papers: Single cell transcriptomics identifies focal segmental glomerulosclerosis remission endothelial biomarker
